Set: Echovirus E11 1D(VP1)
Species: Homo sapiens
Database: Enrichr library Virus-Host PPI P-HIPSTer 2020
Set type: human proteins that interact, or are predicted to interact, with a virus or viral protein
Resource: http://phipster.org/

Genes (41):
BAG3, BRCA1, C2, C4BPB, CD46, CD55, CD8A, CFH, CFHR1, CFHR2, CFHR3, CFHR4, CFHR5, CSMD1, CSMD2, CSMD3, CSNK2A1, EP300, FBLN7, FN1, GABBR1, GRB2, ICAM1, NPM1, SELP,
SEZ6L2, SFN, SRC, SRPX, STAT1, STAT3, SUSD4, SVEP1, TUBB, VCAM1, YWHAB, YWHAE, YWHAG, YWHAH, YWHAQ, YWHAZ
